camptodactyly-tall stature-scoliosis-hearing loss syndrome
Homo sapiens, Rat Genome Database disease ontology annotations

A syndrome characterized by camptodactyly, tall stature, scoliosis, and hearing loss that has material basis in partial loss of function in the FGFR3 gene on chromosome 4p16.

Identifier: DOID:0111160
Synonyms: camptodactyly, tall stature, and hearing loss syndrome; CATSHLS; CATSHL syndrome; FGFR3-RELATED CATSHL SYNDROME
Parent terms: is a autosomal genetic disease; is a bone development disease; is a syndrome; is a Hearing Loss; is a Congenital Hand Deformities
Evidence codes: EXP inferred from experiment; IAGP association of genotype and phenotype

Genes annotated directly (1):
- FGFR3 (fibroblast growth factor receptor 3): EXP from CTD; IAGP from ClinVar; IAGP from OMIM; 10 more
